Gene set: MP:0004956 decreased thymus weight
Species: Mus musculus
Database: Enrichr library MGI Mammalian Phenotype 2017
Set type: genes associated with a phenotype

Genes (28):
Bad, Bag3, Braf, Col10a1, Cxcr2, Cyp11b1, Cyp1a1, Dad1, Dnajc11, Eef1a2, Esr1, Hr, Il7, Kat6a, Lig4, Mdm2, Atr, Pfdn1, Phc1, Ppp3cb, Rassf2, Rorc, Rps27l, Tnfsf11, Tsc22d3,
Whrn, Wwox, Zfp521
